Organism: Drosophila melanogaster
Source: Alliance of Genome Resources curated wild-type expression
Further genes annotated only to more specific terms: 664

Genes expressed here (2):
- Scr (Sex combs reduced): (third instar larval stage, immunohistochemistry) PMID:3117618
- sd (scalloped): (embryonic stage 16, immunohistochemistry) PMID:23389965

Structure: dorsal thoracic disc
Imaginal disc that is a precursor of dorsal thoracic structures of the adult.
Identifier: FBbt:00001776
Synonyms: dorsal thoracic disk
Parent terms: is a imaginal disc; part of larval thoracic segment
Child terms with annotated genes: humeral disc (7); wing disc (660); haltere disc (97); dorsal thoracic disc posterior compartment (9); dorsal thoracic disc anterior compartment (9); dorsal thoracic disc dorsal compartment (11); dorsal thoracic disc ventral compartment (2)
